Organism: Mus musculus
Source: Gene Ontology annotations
Aspect: biological process
Evidence codes: IBA biological aspect of ancestor; IDA direct assay; IEA electronic annotation; IMP mutant phenotype; ISO sequence orthology; ISS sequence or structural similarity

Genes annotated directly (19):
- Adora1 (adenosine A1 receptor): involved in, ISO; IEA
- Ankrd13c (ankyrin repeat domain 13c): involved in, IBA; IEA; ISO
- Aqp11 (aquaporin 11): involved in, IMP PMID:24854278
- Arl6 (ADP-ribosylation factor-like 6): involved in, ISS
- Cacnb1 (calcium channel, voltage-dependent, beta 1 subunit): acts upstream of or within, IMP PMID:8943043
- Cacng2 (calcium channel, voltage-dependent, gamma subunit 2): involved in, ISO; IEA
- Chm (CHM Rab escort protein): involved in, ISS; IBA; ISO
- Cwh43 (cell wall biogenesis 43 C-terminal homolog): acts upstream of or within, IMP PMID:34380733
- Dusp18 (dual specificity phosphatase 18): acts upstream of or within, ISS PMID:18385140
- Dusp21 (dual specificity phosphatase 21): acts upstream of or within, ISS PMID:18385140
- Large1 (LARGE xylosyl- and glucuronyltransferase 1): acts upstream of or within, IDA PMID:29915039; IMP PMID:29915039
- Micall1 (microtubule associated monooxygenase, calponin and LIM domain containing -like 1): involved in, ISS; IEA; ISO
- Ncf1 (neutrophil cytosolic factor 1): involved in, ISS; IEA
- Pard3 (par-3 family cell polarity regulator): involved in, ISS; ISO
- Pikfyve (phosphoinositide kinase, FYVE type zinc finger containing): involved in, IDA PMID:14530284
- Rabgef1 (RAB guanine nucleotide exchange factor (GEF) 1): involved in, IEA; ISO
- Rtp3 (receptor transporter protein 3): involved in, IBA; ISO
- Rtp4 (receptor transporter protein 4): involved in, IBA; ISO
- Yif1b (Yip1 interacting factor homolog B (S. cerevisiae)): involved in, IMP PMID:26077767

Genes annotated directly: involved in, IBA (30):
Chml, Golga7, Golga7b, Naca, Nacad, Rabggtb, Rtp1, Rtp2, Vps37a, Vps37b, Vps37c, Vps37d, Zdhhc1, Zdhhc11, Zdhhc12, Zdhhc14, Zdhhc15, Zdhhc18, Zdhhc19, Zdhhc2, Zdhhc20, Zdhhc21, Zdhhc22, Zdhhc23, Zdhhc24,
Zdhhc3, Zdhhc4, Zdhhc6, Zdhhc7, Zdhhc9

Genes annotated directly: involved in, ISO (5):
- Myo1c (myosin IC)
- Rab3ip (RAB3A interacting protein)
- Stx2 (syntaxin 2)
- Exoc4 (exocyst complex component 4)
- Oga (O-GlcNAcase)

Further genes annotated to more specific terms (50):
Sec62, Gm22567, Ssr3, Arl6ip1, Gm24576, Gm25574, Srp72, Get4, Tram2, Srp9, Gm24105, Zfand2b, Get1, Bag6, Ubl4a, Gm25735, Folr1, Sec61g, Hspa5, Gm23153, Sec63, Sec61a2, Srpra, Srp54c, Gm26461,
Srp54a, Sec61a1, Sgtb, Gm24809, Gm25687, Gm24514, Glp1r, Srprb, Gm24812, Srp68, Sec61b, Irgm2, Tram1l1, Tram1, Gm22701, Folr2, Rn7s6, Gm22649, Gm22876, Srp14, Sgta, Srp19, Gm25072, Get3, Macf1

GO term: protein targeting to membrane
The process of directing proteins towards a membrane, usually using signals contained within the protein.
Identifier: GO:0006612
Synonyms: protein membrane targeting; protein-membrane targeting
Parent terms: is a protein targeting; is a establishment of protein localization to membrane
Child terms with annotated genes: cotranslational protein targeting to membrane (36); post-translational protein targeting to endoplasmic reticulum membrane (18); protein targeting to vacuolar membrane (1)
